GO term: glutathione catabolic process
Species: Escherichia coli K-12
Database: Gene Ontology annotations
Description: The chemical reactions and pathways resulting in the breakdown of glutathione, the tripeptide glutamylcysteinylglycine, which acts as a coenzyme for some enzymes and as an antioxidant in the protection of sulfhydryl groups in enzymes and other proteins.
Identifier: GO:0006751
Synonyms: glutathione breakdown; glutathione catabolism; glutathione degradation
Parent terms: is a glutathione metabolic process; is a modified amino acid catabolic process; is a sulfur compound catabolic process
Aspect: biological process
Evidence codes: EXP inferred from experiment; IBA biological aspect of ancestor; IEA electronic annotation

Genes annotated directly (2):
- chaC (glutathione-specific gamma-glutamylcyclotransferase): acts upstream of or within, EXP PMID:23070364 | involved in, IEA; IBA
- ggt (glutathione hydrolase proenzyme): involved in, IEA
